Organism: Homo sapiens
Source: miEAA, miRTarBase mature

microRNAs (7):
- hsa-miR-1247-3p
- hsa-miR-1304-3p
- hsa-miR-4284
- hsa-miR-4638-5p
- hsa-miR-4772-3p
- hsa-miR-6741-3p
- hsa-miR-6890-3p

microRNA set: C11orf70
